MT2A (Homo sapiens): relations recorded in curated interaction databases

MT2A interacts with ADAMTS4 (HPRD) [PMID 16099106]; APOE (IntAct) [PMID 32814053]; ARF6 (BioGRID) [PMID 15923660]; ASS1 (BioGRID) [PMID 21988832]; ATF2 (BIND) [PMID 15546613]; BARD1 (BioGRID) [PMID 22990118]; COL26A1 (IntAct) [PMID 32814053]; DHODH (BioGRID) [PMID 21988832]; DNALI1 (IntAct) [PMID 32814053]; E2F4 (BIND) [PMID 11799067, 15525513, 15782160]; ECT2 (BioGRID) [PMID 22990118]; EOLA1 (IntAct/HPRD) [PMID 15541360]; ESR1 (BIND) [PMID 15345050]; EZH2 (BioGRID) [PMID 36517590]; FLNA (IntAct) [PMID 32814053]; FUBP1 (BioGRID) [PMID 35831314]; GPR50 (IntAct) [PMID 16778767]; H3-4 (BIND) [PMID 16025112]; HMGB1 (IntAct/BioGRID) [PMID 29721183, 31694235]; HNF4A (BIND) [PMID 14988562]; HTT (IntAct) [PMID 32814053]; ICAM5 (IntAct) [PMID 32814053]; JMJD1C (IntAct/BioGRID) [PMID 23455924]; JUN (BIND) [PMID 15546613]; KLF11 (IntAct) [PMID 32814053].
MT2A interacts with LAMTOR5 (BioGRID) [PMID 23241634]; MAT2A (IntAct) [PMID 32814053]; MAX (BIND) [PMID 12808131]; MCPH1 (BioGRID) [PMID 29150431]; MSRA (BioGRID) [PMID 35831314]; MYC (BIND) [PMID 12808131]; NEDD4L (BioGRID) [PMID 19664597]; NLRP12 (IntAct) [PMID 32226298]; NUP58 (IntAct) [PMID 32814053]; PAXIP1 (BioGRID) [PMID 22990118]; PCDHGA5 (BioGRID) [PMID 33961781]; PFN1 (BioGRID) [PMID 35831314]; PLS1 (BioGRID) [PMID 33961781]; POLR2A (BIND) [PMID 15899964]; PPDPF (BioGRID) [PMID 34975328]; PRKD1 (IntAct/BioGRID/HPRD) [PMID 14550308]; PTER (BioGRID) [PMID 33961781]; PTPN14 (IntAct) [PMID 22898364]; RBL2 (BIND) [PMID 15525513]; RCHY1 (IntAct/BioGRID) [PMID 21988832]; RIN3 (IntAct/BioGRID) [PMID 25814554]; RNF181 (BioGRID) [PMID 26398855]; SHBG (BIND/BioGRID/HPRD) [PMID 15862967]; SNCA (IntAct) [PMID 32814053]; SNRPB (IntAct) [PMID 32814053].
MT2A interacts with SP1 (BIND) [PMID 3040262]; SPINK7 (BIND/IntAct/BioGRID/HPRD) [PMID 12646258, 12970870]; TAF1 (BIND) [PMID 15899964, 15988478]; TFAP2A (BIND/IntAct) [PMID 3040262, 24835590]; TFAP2C (IntAct) [PMID 24835590]; TNIP2 (BioGRID) [PMID 27609421]; TNS2 (IntAct/BioGRID) [PMID 25814554]; TRIM37 (BioGRID) [PMID 32908313]; USP25 (BioGRID) [PMID 16501887]; USP40 (BioGRID) [PMID 35605301]; YAP1 (BioGRID) [PMID 27684187]; YBX1 (BIND) [PMID 15750632]; ZEB1 (BIND) [PMID 15674322]; ZNF16 (IntAct) [PMID 21874239]; ZRANB1 (BioGRID) [PMID 35944360].